# establishment of meiotic sister chromatid cohesion

Organism: Drosophila melanogaster
Source: Gene Ontology annotations
Aspect: biological process
Evidence codes: NAS non-traceable author statement

The process in which the sister chromatids of a replicated chromosome become joined along the entire length of the chromosome during S phase during a meiotic cell cycle.

Genes annotated directly (6):
- c(2)M (crossover suppressor on 2 of Manheim): involved in, NAS PMID:27291057
- SA1 (Stromalin 1): involved in, NAS PMID:27291057
- SMC1 (Structural maintenance of chromosomes 1): involved in, NAS PMID:27291057
- SMC3 (Structural maintenance of chromosomes 3): involved in, NAS PMID:27291057
- solo (sisters on the loose): involved in, NAS PMID:27291057
- sunn (sisters unbound): involved in, NAS PMID:27291057

Complexes and other annotated entities (2):
- Nuclear meiotic cohesin complex, C2M-SA variant: involved in, NAS PMID:27291057
- Nuclear meiotic cohesin complex, SOLO-SUNN variant: involved in, NAS PMID:27291057

Identifier: GO:0034089
Parent terms: is a establishment of sister chromatid cohesion; part of meiotic sister chromatid cohesion
